spinocerebellar ataxia 37
Drosophila melanogaster, Alliance of Genome Resources disease annotations

An autosomal dominant cerebellar ataxia that is characterized by progressive ataxia and dysarthria, presenting in mid-adulthood, and has material basis in mutation to the DAB1 gene.

Identifier: DOID:0050984
Synonyms: SCA37; spinocerebellar ataxia type 37
Parent terms: is a autosomal dominant cerebellar ataxia
Evidence codes: IEA electronic annotation

Associated genes (1):
- Dab (Disabled): implicated via orthology, IEA based on DAB1 (Hsa)
